Organism: Saccharomyces cerevisiae S288C
Source: Gene Ontology annotations
Aspect: cellular component
Evidence codes: IDA direct assay

Genes annotated directly (1):
- SYP1 (Syp1p): located in, IDA PMID:19713939; IDA PMID:19962315

Complexes and other annotated entities (1):
- SYP1 endocytic adapter complex: located in, IDA PMID:19713939

Further genes annotated to more specific terms (59):
- ABP1 (Abp1p)
- ACT1 (actin)
- AIM21 (Aim21p)
- AIM3 (Aim3p)
- AIM7 (Aim7p)
- AIP1 (Aip1p)
- APP1 (phosphatidate phosphatase APP1)
- ARC15 (Arc15p)
- ARC19 (Arc19p)
- ARC35 (Arc35p)
- ARC40 (Arc40p)
- ARK1 (serine/threonine protein kinase ARK1)
- ARP2 (actin-related protein 2)
- ARP3 (actin-related protein 3)
- BBC1 (Bbc1p)
- BSP1 (Bsp1p)
- BZZ1 (Bzz1p)
- CAP1 (Cap1p)
- CAP2 (F-actin-capping protein subunit beta)
- CHC1 (clathrin heavy chain)
- CMD1 (calmodulin)
- COF1 (cofilin)
- CRN1 (coronin)
- EDE1 (Ede1p)
- END3 (End3p)
- ENT4 (Ent4p)
- FKS1 (1,3-beta-D-glucan synthase)
- GTS1 (Gts1p)
- INP51 (phosphoinositide 5-phosphatase INP51)
- INP52 (phosphatidylinositol-3-/phosphoinositide 5-phosphatase INP52)
- INP53 (phosphatidylinositol-3-/phosphoinositide 5-phosphatase INP53)
- LAS17 (actin-binding protein LAS17)
- LDB17 (Ldb17p)
- LSB1 (Lsb1p)
- LSB3 (Lsb3p)
- LSB5 (Lsb5p)
- MYO3 (myosin 3)
- MYO5 (myosin 5)
- PAL1 (Pal1p)
- PAL2 (Pal2p)
- PAN1 (actin cytoskeleton-regulatory complex protein PAN1)
- PIN3 (Pin3p)
- PRK1 (serine/threonine protein kinase PRK1)
- RGD1 (GTPase-activating protein RGD1)
- RSP5 (NEDD4 family E3 ubiquitin-protein ligase)
- RVS161 (amphiphysin-like protein RVS161)
- RVS167 (amphiphysin)
- SAC6 (fimbrin)
- SCD5 (Scd5p)
- SCP1 (Scp1p)
- SLA1 (cytoskeletal protein-binding protein SLA1)
- SLA2 (Sla2p)
- SRV2 (adenylate cyclase-binding protein)
- SWF1 (palmitoyltransferase SWF1)
- TDA2 (Tda2p)
- VPS1 (dynamin-like GTPase VPS1)
- VRP1 (Vrp1p)
- YPP1 (Ypp1p)
- YSC84 (Ysc84p)

GO term: endocytic patch
The part of the cell cortex consisting of an aggregation of proteins that will give rise to an endocytic vesicle.
Identifier: GO:0061645
Parent terms: is a cellular anatomical structure; part of cell cortex
Child terms with annotated genes: actin cortical patch (59)
